Organism: Homo sapiens
Source: DSigDB
Evidence: PubChem bioassay activity

Targets (4):
- NFE2L2 (NFE2 like bZIP transcription factor 2): Ratio Potency (uM) 8.34364 uM; Potency 8.6701 uM; Potency 10.5901 uM; Ratio Potency (uM) 11.0044 uM
- EHMT2 (euchromatic histone lysine methyltransferase 2): Potency 12.5893 uM
- AHR (aryl hydrocarbon receptor): Potency 19.3312 uM; AhR Potency (uM) 22.6302 uM; AhR Potency (uM) 25.2886 uM; Potency 29.8493 uM
- MAPT (microtubule associated protein tau): Potency 14.1254 uM

Compound: p-Phenylenediamine
